GO term: cellular response to mercury ion
Species: Canis lupus familiaris
Database: Gene Ontology annotations
Description: Any process that results in a change in state or activity of a cell (in terms of movement, secretion, enzyme production, gene expression, etc.) as a result of a mercury ion stimulus.
Identifier: GO:0071288
Synonyms: cellular response to mercuric ion; cellular response to mercury
Parent terms: is a response to mercury ion; is a cellular response to metal ion
Aspect: biological process
Evidence codes: IEA electronic annotation; ISS sequence or structural similarity

Genes annotated directly (2):
- AQP1 (aquaporin 1): involved in, ISS; IEA
- AQP2 (aquaporin 2): involved in, IEA
